Disease: familial cold autoinflammatory syndrome 1
Species: Drosophila melanogaster
Database: Alliance of Genome Resources disease annotations
Description: A familial cold autoinflammatory syndrome characterized by autosomal dominant inheritance that has material basis in heterozygous mutation in the NLRP gene on chromosome 1q44.
Identifier: DOID:0090062
Synonyms: CAPS1; CRYOPYRIN-ASSOCIATED PERIODIC SYNDROME 1; FCAS1
Parent terms: is a autosomal dominant disease; is a familial cold autoinflammatory syndrome
Evidence codes: IEA electronic annotation

Associated genes (1):
- CG8197 (uncharacterized protein): implicated via orthology, IEA based on NLRP3 (Hsa)
